Transcription factor: ALX4 (ALX homeobox 4)
Species: Homo sapiens
Database: ChEA3 tissue library, circulatory
Content: genes co-expressed with the factor in samples of this tissue

Co-expressed genes (300):
F10, KCNG2, OSR2, HR, ADAM33, RSPO1, CDX1, PGM5P4, MASP1, HBE1, CDK15, SEMA3B, LAYN, QSOX1, HBBP1, ELANE, WNT5A, RIPOR3, SLITRK6, ADAMTS8, NKX6-1, OR7E47P, PLPP3, SST, MRGPRF,
GSTM5, PTGER1, RP11-399D15.1, IQSEC3, AC104389.2, FTLP16, RP11-2G1.2, SPON2, MTCYBP16, TRBV7-9, SGCZ, BDKRB2, AMBP, ASS1P6, SLC38A4, PUDPP1, GLIS1, PRKCA, SCML2P1, TCF21, CH17-13I23.2, HS6ST1, PDGFRB, CCDC33, FZD7,
CCBE1, LRP1, SMPDL3A, C10orf105, IGFBP5, ANGPTL2, PLXNA1, MYLK, NBPF3, FBN2, SMIM43, ACOT12, GCK, ADCY9, TMEM119, DEFB108E, TBC1D2B, GNG5P1, PTPRS, NID2, RP11-467I20.5, COL6A3, TWIST2, LCE2C, GUCA1A,
CALY, FBLN1, EMILIN1, MRC2, AC018442.1, TRBV5-8, TBX2, LINC02881, DENND2A, SNX29, IRS1, PKD1, RP11-114M1.3, TRPC5, TRPA1, VSTM5, TMEM190, CXCL12, AF011889.5, CD248, THPO, FIBIN, C14orf132, PTPRK, TRPC3,
PLEKHO2, FAT1, JAKMIP3, STAT2, LCE2B, SBF1, DCN, SNAP25, IGF2R, KLHL36, COL11A1, TNFRSF19, MFAP4, TBC1D19, EFS, PXK, HBD, GGT7, PCOLCE, WIPI1, ZNF132, PCYOX1, ZNF607, LINC02693, PCDH18,
HHIPL1, PNMA8B, FLRT1, PC, NPY, RP11-144C9.1, GOLGA3, TWSG1, MOCOS, PITX2, LAMB2, CLDN23, HDLBP, TRIO, UBE2CP1, VAT1L, KIRREL1, PTPRU, TP53BP1, KITLG, JDP2, CSPG4, IARS1, SOCS1, DTX4,
OR10Q1, VWA5A, RSPO2, ATP6V0CP3, ARHGEF25, GCN1, NOTCH2, DENND5A, HGF, AVPI1, KRT16P4, THSD4, BLID, RNF112, B3GNT9, PGA5, USP9X, COL5A2, YPEL4, RP5-1024G6.9, COPA, EHBP1, PDE5A, ZBTB47, SLC2A10,
HMGCLL1, FGFR4, ASCC3, SV2A, RP11-46A10.6, PLXNB2, NTN3, PRRX2, ADH1A, TRAK2, RP11-136C24.3, IL10RB, TAS2R50, ELP1, TNKS, COL6A2, EMC1, CHN1, SNED1, KNDC1, MMP23A, PTK7, RP11-613M10.8, SLC13A2, PRCD,
FLNA, FBXW11, KCTD3, NBAS, ZSCAN20, PODNL1, RPS3P2, SPATA31F1, IPPKP1, GPR78, USP46, KANK2, EVC, A4GNT, CLXN, DPYD, AHRR, ARHGEF40, BEND3P3, ABL1, LTBP4, COL6A1, DLG5, PLEC, COL7A1,
MAB21L1, SAMD11P1, SMURF1, FZD2, CUL4A, SLC51B, RPS6KC1, SLC25A39P1, C6orf89, SERPINF1, OSBPL5, RP11-1212A22.1, LEFTY1, STXBP5, UNC5B, TPST1, VPS26C, INVS, EPHB3, SMLR1, AC004945.1, SMG1P6, OSMR, RELN, LZTS1,
CCDC177, FAN1, TLN1, EXOC4, HLCS, CTBP2P8, ANKIB1, KIAA1614, MVP, SPG11, KCNV2, RP11-541M12.3, PCDHGB4, MYLKP1, SLC1A5, ZFYVE9, CCDC136, EXT1, AP004290.1, ATRN, CLTCL1, RP3-355L5.3, SLC12A4, FBN1, GPRASP2,
CHCHD4P5, ARSI, LAMC1, ANKRD27, HEATR5A, FARP1, CYGB, SCN9A, ADM, DSTYK, VSIG8, RP11-458D21.5, NIPAL3, CDHR5, MAP1A, PRSS12, RP11-486G15.1, PARD3, ALPL, RIC1, KCNS2, MTCL1, ABCC11, EPG5, SFRP1
